# fosinopril pharmacokinetics pathway

Organism: Rattus norvegicus
Source: Rat Genome Database Pathway Ontology annotations
Evidence codes: ISO sequence orthology

The pathway of processing - absorption, distribution, metabolism or elimination - of fosinopril, an ACE inhibitor. Genetic variations can result in changes in the availability of the drug.

Genes annotated directly (1):
- Ace (angiotensin I converting enzyme): ISO from SMPDB

Identifier: PW:0002023
Parent terms: is a fosinopril drug pathway
